Eat me Signal: Apoptotic Cell Induces Phagocytosis
Homo sapiens, Enrichr library Elsevier Pathway Collection

Set type: genes taking part in a curated pathway
Resource: http://www.transgene.ru/disease-pathways/

Genes (29):
- ADGRB1 (adhesion G protein-coupled receptor B1)
- ANXA2 (annexin A2)
- ANXA5 (annexin A5)
- AXL (AXL receptor tyrosine kinase)
- BCAR1 (BCAR1 scaffold protein, Cas family member)
- CD36 (CD36 molecule (CD36 blood group))
- CLIP1 (CAP-Gly domain containing linker protein 1)
- CRK (CRK proto-oncogene, adaptor protein)
- DIAPH1 (diaphanous related formin 1)
- DOCK1 (dedicator of cytokinesis 1)
- ELMO1 (engulfment and cell motility 1)
- GAS6 (growth arrest specific 6)
- GULP1 (GULP PTB domain containing engulfment adaptor 1)
- IQGAP1 (IQ motif containing GTPase activating protein 1)
- ITPR1 (inositol 1,4,5-trisphosphate receptor type 1)
- LRP1 (LDL receptor related protein 1)
- MERTK (MER proto-oncogene, tyrosine kinase)
- MFGE8 (milk fat globule EGF and factor V/VIII domain containing)
- PLCG1 (phospholipase C gamma 1)
- PRKCB (protein kinase C beta)
- PRKCD (protein kinase C delta)
- PROS1 (protein S)
- PTK2 (protein tyrosine kinase 2)
- RAC1 (Rac family small GTPase 1)
- SRC (SRC proto-oncogene, non-receptor tyrosine kinase)
- STAB2 (stabilin 2)
- TGM2 (transglutaminase 2)
- THBS1 (thrombospondin 1)
- TYRO3 (TYRO3 protein tyrosine kinase)
